Organism: Gallus gallus
Source: miRDB v6.0
Method: targets predicted by MirTarget, scored from 50 to 100; a score above 80 is most likely real

Predicted targets, score 80 to 90 (21):
EXOC5, MET, TMEM230, NVL, ABCA5, SLC4A4, MAPK4, GLRB, RDH11, ARID2, DCLK1, TMSB4X, SLC6A2, PPP1R21, PPP6R3, SLC40A1, HOOK3, SHROOM2, ELAVL1, SNAP23, UBE2V1

Predicted targets, score 90 to 100 (3):
DGCR6, ITPR1, SYNCRIP

Transcript models since retired from RefSeq, score 80 or more (19):
- XM_015280560
- XM_015280559
- XM_015287083
- XM_015280494
- XM_015276409
- XM_015287084
- XM_015276408
- XM_015296314
- XM_015287082
- XM_004949410
- XM_015291907
- XM_015280557
- XM_015287081
- XM_015280558
- XM_015279789
- XM_015276382
- XM_015276384
- XM_015291913
- XM_015280562

microRNA: gga-miR-26a-3p
